Set: Lateral septal nucleus, ventral part
Species: Mus musculus (genes given as human orthologs)
Database: Harmonizome dataset Allen Brain Atlas Adult Mouse Brain Tissue Gene Expression Profiles
Set type: tissue
Association: gene-tissue associations by differential expression of gene across tissues
Measurement: gene expression by in situ hybridization

High expression (857):
MARS2, USF3, XPR1, SNTG1, CASD1, RNPEP, MSRB3, UGT2B17, IL10RA, PHC3, IGSF5, OR5I1, SRSF1, KLHL21, CRHR2, EDN1, SOCS3, TCF3, TATDN3, TYSND1, HDGFL3, RUNX2, POLL, GART, LOC101929327,
MRPS11, AADACL4, TSPAN4, BPI, RPS6KA2, TBX2, BRDT, SAXO4, FGFRL1, CCNA2, U2SURP, CAPN7, TRPC4, MAGOHB, CD79B, NUP205, OR13J1, ADAMTS8, KISS1R, GTF2H3, TRHDE, CIB4, GALNT2, UNC45B, MMP12,
EEIG1, PTCHD3, PNMA3, DRAXIN, H3C15, WDCP, CCDC146, JAK1, SSPN, MSLN, PDGFRA, MAP3K1, LOC100130301, RRM2, ZC3H6, SOX2, E2F5, PRPF38A, WHRN, FBXL13, USHBP1, C6orf118, TSKU, IDH2, PYY,
TM4SF1, PLD5, TIAL1, DBN1, SLC8B1, TJAP1, PTPRS, GML, SEM1, ZNF280C, AKNAD1, SLC44A2, RAPGEF3, HNRNPH3, POSTN, UGT3A1, GRK5, ZKSCAN1, LOC100506944, ZNF394, CD274, PGLS, HYKK, MTHFD2L, CHUK,
LZTS1, RERG, PLA2G3, SEC61A2, INPP4B, SH2B2, SLC43A3, PLEKHG2, VAMP3, SRSF11, TNFSF15, SLC17A9, ZNF521, CD300LG, SLC8A1, VEZF1, PEX7, TRO, NRP2, CTPS1, FAM221B, RIPOR2, ITM2C, PPP1R14C, SMURF2,
CCL25, FAM111A, ALG6, REV3L, CGA, S100A13, SBF2, GDF5, PGRMC1, PKHD1L1, SPATA22, SPATA18, DNAH12, CASP6, RALGDS, SGMS1, ZFYVE26, CORIN, GLT6D1, LAMA3, TWF1, PLCD3, SLC45A2, ZNF667, NT5C,
URI1, APOLD1, LGALS12, CFAP126, TDRD5, UHRF2, CNEP1R1, DSG2, NECAB1, CEBPA, ZDBF2, SPG21, ANKUB1, OR52B4, PRPF40B, HSH2D, CEP170, SLC5A8, LRP2, NXPH1, YWHAG, FAM110A, GRIK1, HAP1, KLHDC8B,
USP30, CADM1, PTPDC1, ETNPPL, POLD1, LRRK2, RIBC2, EPPIN, MAGEL2, RXFP3, LPAR5, PPAN, LMOD3, ZFR2, SLIRP, PPP1R3G, COL4A4, FNDC9, ANKRD27, TSGA13, TREM1, GOT1L1, PHF13, SLC46A2, GATA1,
SPRED3, IRF8, LEO1, ASCL1, PHC1, ATP2C1, UPK1A, PCDHGA2, CSMD3, PALMD, GPC3, CCND2, POLR3B, NAA16, TBL3, C2orf69, CLIC4, MUSK, FGD5, PABPN1, ELF1, CST5, MKNK1, RSBN1L, RILPL2,
ZBTB40, SMG7, USF1, DCT, DDX50, ZNF655, ELAPOR2, ARHGAP27, TMEM258, SFI1, PPP6C, MAPKAPK5, ITGAM, MYO1A, SCN3A, WDR6, INTS14, MEST, GPR153, OR6F1, REG4, PNRC2, PROM1, MID2, SLC32A1,
ADAM12, LRRIQ4, SLC22A25, MORN1, PAXX, RBM12B, TMED7, CLPB, VIT, LIPK, ENO4, CRB1, PCDH8, ANKRD45, CSRNP3, COX18, TRIM21, AK7, DUSP4, UBALD1, C16orf54, TNFSF13, TNRC6B, DOCK10, CCL17,
ATXN7L3B, NADSYN1, RGS20, C5, PLOD1, OR2T6, TTC21A, CNTLN, INSRR, PIANP, TIA1, FUBP3, NFKB1, WNT16, PRRC2C, CD93, FAM50A, IFI44L, AQP8, FKBP10, FGD6, BAHCC1, SIX3, ANKRD17, LRRC46,
METTL2A, NAB1, RTL5, CFAP95, TCF21, XPO1, TSGA10, ZMYM5, PTPN2, CPSF4, TP73, CRLS1, PLD3, NUDT22, MKI67, TBPL2, ENKUR, LMNB1, RTL6, PHF5A, PCNA, TMED1, EOMES, GNAI2, HMGB4,
CNIH4, MAD2L2, PTPN5, POLQ, TAB1, TAF15, UPK3BL1, OR4K5, POLR2C, GNB3, NOS3, GLP1R, RAVER1, ECEL1, AK9, MARCHF7, RIC1, SPATA24, UTP14C, PLSCR5, NPB, TPO, GLOD4, MAN1A1, NKTR,
THBS2, TOB1, PIAS4, PLEKHA3, CEP57L1, RFTN1, RGS2, TSNAXIP1, DNAI4, MRPL41, HFM1, GNB4, CES3, MDGA2, CCDC78, ANO1, SCN5A, PCED1B, PDE9A, SHOC2, CTCF, LEFTY2, COTL1, SACK1B, SMIM5,
C11orf96, GPR17, SPAG8, RPSA, ADGRB3, SGSM1, OC90, CFAP44, DNAJC4, UBXN10, SLC1A7, GUCY2D, PRKG2, ASB7, PPDPF, LY6H, CFAP100, KLHL38, PTPRN2, ZIC5, ARMH1, KDM5A, OR2T8, CACNG5, SETX,
SYT4, C1orf50, SP8, AVPR1A, P2RY1, RARRES2, NAGLU, MINDY4, AKNA, C1QA, VSIG2, TMEFF2, GAD1, CFAP43, NKAPD1, NUS1, RAPSN, SSUH2, GADD45G, TTC12, SATB1, GDPD3, TP53, RCE1, HOXA10,
CHST3, CCDC180, SLC25A29, LRRC36, CA9, TMEM273, PLXDC2, TAAR9, SLC37A1, ZIC3, TNFAIP8, OR4C45, LYPD1, HJV, MTM1, DIAPH1, GDPD2, TIFA, MAK, RAD51B, ACVRL1, STK26, SESN3, KCNK16, TMEM107,
SYT1, EPHX2, TAF1A, PCDHA9, DLL1, ITGA10, FAM120C, CDK5RAP3, C1QTNF7, UCHL3, XRRA1, FRAT1, CPNE3, CENPN, LRATD1, NNAT, ZC3H12D, JAM3, EXOSC6, C20orf96, BLCAP, LYPD4, MNMIP1, SAMHD1, GRTP1,
CDKL3, EED, PNISR, BCLAF1, TP53INP1, ZMYM3, PRLR, GRIK3, NLGN2, NGFR, NAGS, GANAB, UNC5D, MB, HTR1A, MARVELD1, TMEM91, CSNK1G1, LONRF3, ALG9, OPHN1, MLF1, DNAH2, MCUB, TDRD1,
PLAGL1, ZCCHC24, NFRKB, DYNLT5, ONECUT2, ALOX15, CTH, ESYT3, MYO5B, PCDH11X, SYT10, SRSF7, CTC1, GLRA2, BTG4, C1QC, ZFYVE21, MED16, SLCO1A2, GJD4, PRF1, CAPN6, NEO1, SLC44A1, SH3BP5L,
SYS1, IFT74, SNCAIP, SLC30A5, WNT5A, PUS7, MTA1, IFRD1, TBXT, SLC75A1, ZCCHC12, DNAAF9, XIRP2, MAJIN, DRC1, NEU3, LCA5, PDILT, KNL1, FANCC, TGFB1I1, DSG4, SEC61G, MTA2, VPS13C,
MED11, CYP17A1, FREY1, CIRBP, DLC1, SOX4, CACNA2D2, SYNJ2BP, ANO2, MC3R, NRP1, MAT2A, HAO2, PDLIM5, CHRNA2, FAM216B, CYP2J2, SLC35F4, NOTCH4, SAP130, RHPN1, CD300LB, ZSWIM9, CERS4, MLST8,
CERS5, AP2A1, RIC8B, UNC79, PLA2G4F, MOSPD3, TARBP2, RPS2, TEKT3, RMDN1, LSM1, OSCP1, MAU2, MAGEH1, SFPQ, DENND6A, SYT6, MYO10, SRSF3, TLR9, GTPBP4, SCAF11, OOEP, TGFB2, MIA,
SETDB1, CPSF7, TM7SF3, DDAH1, EZR, LIAT1, GPALPP1, BRME1, CABCOCO1, DNAH1, ZNF839, KIF24, GABRA3, PCDHGA10, ZNF474, SLC38A10, NLGN3, MOXD1, CACNA1G, PPEF2, DNHD1, AMT, STOX1, FZD7, SLC9A3,
ODF1, CCNC, ZBTB1, AGBL3, TASOR, CLDN18, PDLIM7, MYCBPAP, DAPP1, CFAP65, COL18A1, ZFHX3, RNASET2, GPRASP3, DSC2, RHBDL3, ILDR1, PIK3C2G, NUDT7, TP53BP1, POGLUT2, ZNF502, EFNA5, SLC27A1, SIGIRR,
CCDC6, ZNF780A, CSPG4, ZSWIM7, ADGRF1, NT5E, THAP4, PIGS, RSAD2, COQ8B, GPX1, PTGES3L, LSAMP, GJB3, YY1, NPHP3, CAPSL, LOC730159, PATL2, IGDCC3, PCNX3, MRTFB, AGBL2, SERPINB9, WDR43,
APOBEC4, TMPO, NEDD9, SLC15A4, PLXNB3, ANKFN1, IMP4, CIMIP5, GLG1, TINF2, HACL2, ZNF846, CHORDC1, DNAAF3, BOC, LCA5L, FCAMR, LFNG, PSME2, AGER, B3GNT1, DLK1, ZNF593, PDGFC, CDHR4,
OR51D1, TFAP2E, WRN, HNRNPH1, CFAP161, TMEM131L, GLB1L2, BTNL2, LRRC10, COA8, KHDRBS1, FUBP1, SP4, CRIM1, CEP128, SLCO1B3, EGFR, FMNL3, DYNLRB2, AR, TSSK4, TBC1D10C, POU2F3, RER1, CXCL2,
DCAF11, HAS2, PAK1IP1, P4HA2, RRP1B, GAD2, FAM53C, TEDC1, SRD5A1, TLL2, ERP27, LRRC15, CYP21A2, P2RY2, CDC42EP3, TICAM1, RSPO1, MBD3L1, TTLL8, CPT1B, CNMD, CYBB, USP29, CPXM1, PSAPL1,
NR0B2, GNAI1, GABRG3, NTRK2, TRAIP, ZFP92, B3GALT1, PLIN2, CHD1L, ID4, TRIM45, HCAR1, SH2D6, CHAC1, ODAD4, COL9A3, TRPC7, MCMDC2, LY86, MST1, HSPA13, SF3B1, CEP95, EFHC2, LY6G5B,
TPMT, ATP13A5, MDH1B, ERG, H2BW2, DCTD, TTLL9, DYNLT4, ZNF287, MARS1, IGSF6, HENMT1, EDNRB, AIFM3, FAM117A, CEP68, TRMT1, SELENBP1, JMY, MAP6D1, KIRREL3, DICER1, RXFP2, TEKT1, PNP,
GPC2, RAD9B, HNRNPU, KAT6A, BRD1, ZNF423, PNOC, PCDHA11, PTPRZ1, CEACAM20, RRM1, BEX1, FGF17, ARHGAP10, CDK4, MEMO1, SPOCK3, KLF2, MYT1L, GPR22, NUP160, KIAA0753, PLIN4, SDC3, GRIN1,
TNFSF8, FBXL18, AQP2, S1PR3, TROAP, ZBTB10, ASIC3, UTP18, ADCK5, TEX47, CHMP1B, XPC, C1orf162, PIERCE2, SPAG16, RAD21, TXNDC2, P3H3, CFAP54, PDXK, DNALI1, RNF186, KCNMB1, RCN1, NTN4,
USP37, EBF2, ORMDL2, CTDP1, EPB41L4B, GALR1, TTLL6

Low expression (723):
SCNN1B, IDI1, SLC26A6, LRRN4CL, CRLF1, STK35, BMP5, SMCR8, EMILIN2, COX10, FOXRED2, IL25, MRPL53, SIRT3, OR6B1, SCGB1A1, WASHC5, BCHE, IRF2, CPN2, ARSA, SLC25A41, OR13D1, MYBPC1, REN,
PKLR, SLC47A1, OR10S1, GPR119, GDF2, TMEM87A, HOXC13, CD40, CCDC186, SCN1B, YTHDF1, RMC1, DENND1C, CSNK2B, GAL3ST4, DDX56, AMDHD1, LYPLA2, FDXACB1, GATAD2A, CDKN3, CIAPIN1, MGARP, CXCR2, NAA60,
HMOX2, AP4B1, FOXI2, REEP6, TMEM192, RARA, SAMD15, RRP36, COQ10A, RGS19, ARL14, BBLN, MYBPC2, RTN2, TRAPPC1, PTGIR, G6PC2, ST8SIA5, OIP5, LRRC61, GPN2, FBXO40, SLU7, TMEM184C, LMAN2,
DHX38, FHL2, MRPS25, PIRT, APBA1, IGFBP6, RPE65, CD96, SPMIP3, ARHGDIG, SCFD2, CDKN2AIP, WNT8B, RTN4RL2, YES1, GLE1, ZFAND4, MYPN, HSPB6, NOP53, BRCC3, IP6K3, HOXD12, TAS2R39, DQX1,
TSC22D2, C1orf56, STAT1, GHSR, MRPL18, SNAP23, MARCHF2, CCNE1, EXTL3, AIRE, TMEM9B, LRRIQ3, NUFIP2, PI15, RNF40, PRRG2, ICA1, DRAM2, ABLIM2, ARRDC2, RBFA, ALG1, KATNIP, SLC38A9, APLNR,
PARP16, NLRP10, RGL3, TXNDC15, MOB1B, MINPP1, CHCHD5, SNAP91, OTC, NKAIN1, TST, NKAP, TNNC1, C5AR1, PLAA, SIGLEC9, AP3S1, TMEM143, CASP14, LRRC66, BLZF1, ABCB6, FGB, BTK, CHMP2B,
TEDC2, ALKBH6, KLC2, NAA20, ABCF1, SSTR3, CNOT4, STXBP1, MYO5A, SELENOT, CCDC127, GCFC2, PRPF8, SLC25A46, TMEM135, BCL2L11, SAMM50, MAD2L1, PDPN, KRT4, FEM1A, ADGRG3, CYB561A3, ENDOV, DCAF17,
TRMT10A, ECSIT, C2orf76, DFFA, C12orf42, CCDC63, PELI2, RBMX2, AIFM1, ZNF174, IRF9, DCPS, SAA1, ANKRD49, CSRNP1, EDF1, PGBD1, ENPP1, HYLS1, TPT1, PXMP4, TIMM50, PIGC, GLS2, TMPRSS11F,
GUCA1B, DEPDC1, BRICD5, MTCH2, SMAD9, CPEB1, PSKH1, MAFG, JAGN1, MS4A6A, ZFP28, NFYB, CTSE, SNF8, SKAP2, COXFA4L3, A1CF, MRPS24, CSTF1, BCL7B, GLIS2, NR1I3, OSGEPL1, MAP3K14, CDV3,
PWP1, TMEM217, MGST3, ANKRD46, MMP23B, HMCN1, PYCR1, SLC60A2, TNMD, APAF1, MINDY2, UMOD, FRMPD1, LRIG2, MSTN, PLA2G4B, RSRC1, FNTB, DND1, MRPL51, MUCL3, WDR18, GPR18, SLC10A3, UAP1,
SI, ZNF382, TMEM221, TMEM45A, SMG8, CFI, TAX1BP1, TOMM40L, PIR, ATP5MC1, MED22, KIF13B, FBXO2, SLC2A3, BFAR, ABCA5, ZNF326, LIPI, KGD4, CHRNA7, CABLES2, AOAH, TMEM147, MELK, SLC30A3,
SLC16A12, ARMCX5, NEUROD1, FILIP1L, TM6SF1, S1PR4, PRSS46P, MINDY3, TIRAP, DNASE1L1, ARHGAP15, PATE2, MTF1, MAPK6, RNF112, FAAP24, DRAM1, MYADM, NDUFAF1, KASH5, STARD5, TMEM218, TMEM139, PPIP5K2, ANKIB1,
XK, AGTR1, RIBC1, NAA10, CD70, FNDC4, KCNC4, KCTD14, UBA3, HTR3B, TTC33, AP3S2, BCAT2, NFKBIE, SLC12A6, IKBKB, KLK8, VSIG1, TNK2, CCDC8, STARD13, NUP62, CMTM3, BFSP1, RSPO2,
H2BC7, STEAP3, CLDN10, OOSP2, ATG2A, PDZK1IP1, SLC9A4, ADAM21, MROH6, SLC10A6, YOD1, ADAT2, CDIPT, RBM48, ZSCAN30, PINX1, WNT1, MYADML2, CHCHD1, HPS6, GDI2, GPR157, DAB2IP, PACSIN3, NOBOX,
GCGR, FNIP2, PCIF1, LYSMD2, DENND3, SURF2, TAF5L, PNPO, METRNL, WARS1, ANXA1, CAD, HSD17B1, ROMO1, ZC3HAV1L, DOCK9, CISD1, PI4K2B, SNPH, SNX12, HERPUD2, NECAB3, SOCS5, RASL11B, TTBK1,
HKDC1, ZKSCAN3, THRSP, TSEN2, LIG1, SEC23A, SOX21, MINDY1, TAS1R2, TMEM114, JMJD4, VSIG8, MBTD1, SLC22A16, ZNF354C, ST3GAL3, PDE6C, NUDT5, MED24, STOML2, TECRL, USP16, KLK3, MRPS18B, DDX1,
MREG, IFI35, PIP5K1C, TRAF3IP3, C8orf58, EI24, CACYBP, RHOC, EMILIN3, GPR183, FITM2, UBXN1, PROC, RBM38, INHBB, MANBAL, PDP2, CSRP3, HOXD3, CARMIL2, SPAM1, ICAM4, SLC38A12, PRMT7, ERCC6L2,
MFSD6, MGAT5, FUT1, INVS, STN1, EPG5, CDKN2D, ALKBH4, LRRC14B, DTNBP1, SMG6, RHOF, GJA8, FBXL9P, LIFR, POLR2B, HMBOX1, PTPN20, TIMM17B, APOA4, OR4B1, SLC24A2, NDUFB3, EML4, VNN1,
PHF24, PSMB9, SLCO4A1, AZIN1, MRPS35, TKFC, CCDC70, MRPL57, CHRD, ACSS3, ADAM18, CDKN2B, HLCS, PAN2, PHLDA2, PCBD1, ANGPTL6, NPNT, FZD9, IRAK4, GNG3, MAN1C1, ZFYVE9, SCYL1, GTF2F2,
THG1L, FKBP2, NLRX1, CHPF, PLIN5, DHDDS, NADK2, PAM16, AZIN2, NUDT9, DHDH, LRRC57, SLC17A7, PSMD2, GBF1, SIRT5, WDR31, PTPN22, SH3BGRL2, TMEM160, ORAI1, ARL5A, FABP6, FIBIN, FAM168B,
YPEL5, HAPLN1, OLFML2B, IFNB1, ZMAT5, TERB1, RHEBL1, LIPN, ZZZ3, UBASH3A, AIMP2, ERCC4, SLC35C1, MANBA, RNPEPL1, RBM46, NDUFA8, AGXT2, PMM1, RNF222, REEP1, PMS2, FAM199X, DDX28, CRYGS,
STAT2, SLC7A6OS, FAM234A, ATP6V1H, NKIRAS1, SSC4D, SULT1B1, SLC25A33, DEPP1, RFX7, ZG16, MOB3C, ZNF106, SLC20A1, TMEM202, GPHB5, SYNCRIP, ARL8B, PSMD10, UTP14A, SLC35H1, ZNF426, METTL15, PFKFB2, INPP5D,
NDUFB2, NUP54, TOLLIP, SCX, FUNDC1, ATP4A, CCDC22, SEC11C, DENR, MARF1, MYH3, LRP3, UQCR10, NSUN5, TP53INP2, ABHD11, TAFA4, CCR1, DDI2, ASPG, LRRC8B, CCDC102A, VARS2, ZNF560, NTNG2,
LSM4, DEF6, ANKRD33, TSPO, TLX3, LRRCC1, TELO2, MEOX1, AKT1S1, RAB4A, SCYL3, NUTF2, AGTPBP1, MRPL45, FGG, POLR1C, ROBO2, GNPDA1, RFX6, RFC3, RPP25, OR1J1, SNCB, NAA15, NAPG,
GAB3, GDPGP1, MRPL20, TMEM230, ARMCX3, NIPA2, ZIK1, NVL, LRRC75B, DDX4, LY6G6D, ABHD16A, HSD3B2, TSPAN12, SLC36A3, CCN5, CYFIP2, BLNK, MCU, CDC34, AFAP1, COX6B1, NIPBL, ZNF18, CCL21,
RAP1GDS1, NDUFAF3, SAMD10, MSRB2, DPH2, POU2AF1, CANT1, ZFYVE19, INSIG1, PRDM5, WWP1, GK5, MRPS12, ADGRA2, B4GALT2, PLA2R1, OTUB2, KRT82, APBB1, GRIPAP1, DDHD2, TRIM25, TTC9, MRPL58, CEP43,
SUCNR1, ATP6V1G1, UNC50, CORO1A, FAM228A, LTB, SNX4, CSK, NUDT19, IKZF5, SMYD4, MRGPRF, GGCT, LDLRAP1, AP1M1, NCAPH2, CIAO3, WDR76, CREB1, CLTRN, FOXO4, EEFSEC, SSU72, COQ6, BCL2L12,
BAX, TASL, ACSL6, TNPO2, TFDP2, NDRG3, SVOPL, STAP2, NFIB, RNF185, IL12RB1, LYNX1, GINS4, MON1A, MOB2, HNF4G, ERBB2, PTK6, TXNRD3, TBP, PLK1, CSNK1G2, AGMAT, ASPRV1, GPS2,
EGLN2, SRGAP2, XKR5, DUSP3, EIF2B4, ASTE1, LRMDA, MUC20, DOCK11, LAMTOR4, EIF2AK3, RABGEF1, FBXO16, EXTL1, CSHL1, B3GALNT2, DDX51, COXFA4, OTOS, CASTOR1, DUSP28, KCNAB3, PRKCI
